# positive regulation of vasculogenesis

Organism: Bos taurus
Source: Gene Ontology annotations
Aspect: biological process
Evidence codes: IEA electronic annotation; ISS sequence or structural similarity

Any process that activates or increases the frequency, rate or extent of vasculogenesis.

Genes annotated directly (2):
- RAP1A (RAP1A, member of RAS oncogene family): involved in, ISS; IEA
- RAPGEF2 (Rap guanine nucleotide exchange factor 2): involved in, ISS

Genes annotated directly: involved in, IEA (5):
DSP KDR CD34 TMEM100 RIN2

Identifier: GO:2001214
Synonyms: positive regulation of vascular morphogenesis
Parent terms: is a positive regulation of cell differentiation; is a regulation of vasculogenesis
Regulates: positively regulates vasculogenesis
